Organism: Caenorhabditis elegans
Source: WormBase phenotype annotations

Genes whose perturbation gives this phenotype (319):
- pab-1: (RNAi) WBPaper00049531
- scpl-4: (RNAi) WBPaper00049531
- npp-10: (RNAi) WBPaper00049531
- mcm-3AP (PCI domain-containing protein): (RNAi) WBPaper00049531
- rpb-8: (RNAi) WBPaper00049531
- ints-4: (RNAi) WBPaper00049531
- timm-17B.1: (RNAi) WBPaper00049531
- nuo-2: (RNAi) WBPaper00049531
- ints-2: (RNAi) WBPaper00049531
- nipi-3: (RNAi) WBPaper00049531
- his-56: (RNAi) WBPaper00049531
- unc-52: (RNAi) WBPaper00049531
- ahcy-1 (Adenosylhomocysteinase): (RNAi) WBPaper00049531
- srv-21: (RNAi) WBPaper00049531
- pbs-2 (Proteasome subunit beta): (RNAi) WBPaper00049531
- T02H6.1: (RNAi) WBPaper00049531
- his-43: (RNAi) WBPaper00049531
- pas-3: (RNAi) WBPaper00049531
- T27E9.2: (RNAi) WBPaper00049531
- msp-78: (RNAi) WBPaper00049531
- dhc-1: (RNAi) WBPaper00049531
- T09A5.5: (RNAi) WBPaper00049531
- nsy-4: (RNAi) WBPaper00049531
- wnk-1 (Serine/threonine-protein kinase WNK): (RNAi) WBPaper00049531
- ftt-2: (RNAi) WBPaper00049531
- prp-19: (RNAi) WBPaper00049531
- Y51H7BR.7: (RNAi) WBPaper00049531
- Y19D2B.1: (RNAi) WBPaper00049531
- tars-1: (RNAi) WBPaper00049531
- msp-56: (RNAi) WBPaper00049531
- puf-9: (RNAi) WBPaper00049531
- nifk-1: (RNAi) WBPaper00049531
- erfa-3: (RNAi) WBPaper00049531
- eif-2Bdelta: (RNAi) WBPaper00049531
- tsen-54: (RNAi) WBPaper00049531
- sluh-7: (RNAi) WBPaper00049531
- rars-1: (RNAi) WBPaper00049531
- knl-1 (Outer kinetochore KNL1 complex subunit knl-1): (RNAi) WBPaper00049531
- phb-2: (RNAi) WBPaper00049531
- F10E9.4: (RNAi) WBPaper00049531
- ruvb-2 (RuvB-like 2): (RNAi) WBPaper00049531
- gtbp-1: (RNAi) WBPaper00049531
- cdc-25.3: (RNAi) WBPaper00049531
- ntl-4: (RNAi) WBPaper00049531
- cir-1: (RNAi) WBPaper00049531
- his-5: (RNAi) WBPaper00049531
- sws-1: (RNAi) WBPaper00049531
- mrpl-4: (RNAi) WBPaper00049531
- R186.3 (ADP-ribosylation factor-related protein 1): (RNAi) WBPaper00049531
- kle-2: (RNAi) WBPaper00049531
- D2096.14: (RNAi) WBPaper00049531
- ZK686.1: (RNAi) WBPaper00049531
- T02H6.11: (RNAi) WBPaper00049531
- cox-6C: (RNAi) WBPaper00049531
- his-31: (RNAi) WBPaper00049531
- agt-1: (RNAi) WBPaper00049531
- kin-20: (RNAi) WBPaper00049531
- qua-1: (RNAi) WBPaper00049531
- C16A3.6: (RNAi) WBPaper00049531
- unc-37: (RNAi) WBPaper00049531
- dcp-66: (RNAi) WBPaper00049531; (RNAi) WBPaper00054913
- lars-1: (RNAi) WBPaper00049531
- spt-5: (RNAi) WBPaper00049531
- plk-1: (RNAi) WBPaper00049531
- wdr-46 (WD repeat-containing protein 46): (RNAi) WBPaper00049531
- msp-38 (Major sperm protein 38): (RNAi) WBPaper00049531
- pas-5: (RNAi) WBPaper00049531
- cct-3: (RNAi) WBPaper00049531
- rack-1: (RNAi) WBPaper00049531
- his-10: (RNAi) WBPaper00049531
- ttc-17: (RNAi) WBPaper00049531
- ekl-7: (RNAi) WBPaper00049531
- ndub-3: (RNAi) WBPaper00049531
- exos-9: (RNAi) WBPaper00049531
- znf-622: (RNAi) WBPaper00049531
- his-52: (RNAi) WBPaper00049531
- nduf-11: (RNAi) WBPaper00049531
- T08D2.6: (RNAi) WBPaper00049531
- pyp-1: (RNAi) WBPaper00049531
- cct-4: (RNAi) WBPaper00049531
- ndub-2: (RNAi) WBPaper00049531
- let-70: (RNAi) WBPaper00049531
- dhs-12: (RNAi) WBPaper00049531
- crt-1: (RNAi) WBPaper00049531
- ccf-1: (RNAi) WBPaper00049531
- hhat-2: (RNAi) WBPaper00049531
- C18A3.3: (RNAi) WBPaper00049531
- Y57E12AL.6: (RNAi) WBPaper00049531
- F42A8.1: (RNAi) WBPaper00049531
- utp-14: (RNAi) WBPaper00049531
- R08D7.7: (RNAi) WBPaper00049531
- xpo-2: (RNAi) WBPaper00049531
- utp-20: (RNAi) WBPaper00049531
- pold-1: (RNAi) WBPaper00049531
- ruvb-1: (RNAi) WBPaper00049531
- nuo-3: (RNAi) WBPaper00049531
- mrps-30: (RNAi) WBPaper00049531
- his-14: (RNAi) WBPaper00049531
- byn-1: (RNAi) WBPaper00049531
- rbd-1: (RNAi) WBPaper00049531
- C42C1.3: (RNAi) WBPaper00049531
- his-19: (RNAi) WBPaper00049531
- ogdh-1: (RNAi) WBPaper00049531
- imp-2: (RNAi) WBPaper00049531
- sec-11: (RNAi) WBPaper00049531
- tads-1: (RNAi) WBPaper00049531
- C37H5.5: (RNAi) WBPaper00049531
- T26E3.7: (RNAi) WBPaper00049531
- his-22: (RNAi) WBPaper00049531
- rnp-4: (RNAi) WBPaper00049531
- eif-3.I: (RNAi) WBPaper00049531
- tbb-1: (RNAi) WBPaper00059214
- F35F10.14: (RNAi) WBPaper00049531
- xpo-1: (RNAi) WBPaper00049531
- cap-2: (RNAi) WBPaper00049531
- txdc-12.2: (RNAi) WBPaper00049531
- K08C9.5: (RNAi) WBPaper00049531
- rha-2 (Putative ATP-dependent RNA helicase rha-2): (RNAi) WBPaper00049531
- ints-6: (RNAi) WBPaper00049531
- mdt-15: (RNAi) WBPaper00049531
- ndus-8: (RNAi) WBPaper00049531
- ndua-5: (RNAi) WBPaper00049531
- his-73 (Histone H2A/H2B/H3 domain-containing protein): (RNAi) WBPaper00049531
- hda-1: (RNAi) WBPaper00049531; (RNAi) WBPaper00054913
- nuo-6: (RNAi) WBPaper00049531
- npp-1: (RNAi) WBPaper00049531
- icd-1: (RNAi) WBPaper00049531
- ima-3: (RNAi) WBPaper00049531
- icd-2: (RNAi) WBPaper00049531
- T26G10.1: (RNAi) WBPaper00049531
- his-21: (RNAi) WBPaper00049531
- sec-62: (RNAi) WBPaper00049531
- srsx-25: (RNAi) WBPaper00049531
- ZK686.3: (RNAi) WBPaper00049531
- ril-2: (RNAi) WBPaper00049531
- tba-2: (RNAi) WBPaper00049531; (RNAi) WBPaper00059214
- msp-81: (RNAi) WBPaper00049531
- smc-4: (RNAi) WBPaper00049531
- hars-1 (Histidine--tRNA ligase): (RNAi) WBPaper00049531
- mog-4: (RNAi) WBPaper00049531
- prp-38: (RNAi) WBPaper00049531
- K09C6.10: (RNAi) WBPaper00049531
- mdt-26: (RNAi) WBPaper00049531
- C16A3.5: (RNAi) WBPaper00049531
- mag-1: (RNAi) WBPaper00049531
- nol-14: (RNAi) WBPaper00049531
- hmg-4: (RNAi) WBPaper00049531
- ZK686.6: (RNAi) WBPaper00049531
- rpb-7: (RNAi) WBPaper00049531
- mep-1: (RNAi) WBPaper00054913
- snf-12: (allele) WBPaper00038424; (allele) WBPaper00040946
- nas-37: (RNAi) WBPaper00049531
- col-17: (RNAi) WBPaper00049531
- ins-6: (RNAi) WBPaper00049531
- sap-49: (RNAi) WBPaper00049531
- his-26: (RNAi) WBPaper00049531
- C01A2.4: (RNAi) WBPaper00049531
- rnr-1: (RNAi) WBPaper00049531
- cox-4: (RNAi) WBPaper00049531
- cacn-1: (RNAi) WBPaper00049531
- mdt-27: (RNAi) WBPaper00049531
- atp-4: (RNAi) WBPaper00049531
- cct-8: (RNAi) WBPaper00049531
- rpl-38: (RNAi) WBPaper00049531
- slc-25A37: (RNAi) WBPaper00049531
- uncp-18: (RNAi) WBPaper00049531
- spcs-3: (RNAi) WBPaper00049531
- rbm-22: (RNAi) WBPaper00049531
- K02F3.16: (allele) WBPaper00054077
- F01G4.6: (RNAi) WBPaper00049531
- C03H5.10: (RNAi) WBPaper00049531
- smgl-1: (RNAi) WBPaper00049531
- zip-2: (allele) WBPaper00054077
- H06I04.3: (RNAi) WBPaper00049531
- fbxb-41: (RNAi) WBPaper00049531
- elo-2: (RNAi) WBPaper00049531
- pabp-2: (RNAi) WBPaper00049531
- snu-66: (RNAi) WBPaper00049531
- ndub-10: (RNAi) WBPaper00049531
- nap-1: (RNAi) WBPaper00049531
- rbpl-1: (RNAi) WBPaper00049531
- let-630: (RNAi) WBPaper00049531
- F45E4.5: (RNAi) WBPaper00049531
- his-8: (RNAi) WBPaper00049531
- lin-40: (RNAi) WBPaper00049531; (RNAi) WBPaper00054913
- his-20: (RNAi) WBPaper00049531
- szy-2: (RNAi) WBPaper00049531
- mrps-5: (RNAi) WBPaper00049531
- inx-8: (RNAi) WBPaper00049531
- cpf-2: (RNAi) WBPaper00049531
- Y57G11C.1147: (RNAi) WBPaper00049531
- nduf-7: (RNAi) WBPaper00049531
- eif-2gamma: (RNAi) WBPaper00049531
- dac-1 (Dachshund homolog dac-1): (RNAi) WBPaper00049531
- agmo-1: (RNAi) WBPaper00049531
- Y54G9A.7: (RNAi) WBPaper00049531
- nuo-1: (RNAi) WBPaper00049531
- ZK643.5 (uncharacterized protein): (RNAi) WBPaper00049531
- Y71H2AM.20: (RNAi) WBPaper00049531
- icln-1: (RNAi) WBPaper00049531
- col-73: (RNAi) WBPaper00049531
- nxt-1: (RNAi) WBPaper00049531
- F27C8.2: (RNAi) WBPaper00049531
- F42C5.9 (PH domain-containing protein): (RNAi) WBPaper00049531
- nduf-5: (RNAi) WBPaper00049531
- frpr-11: (RNAi) WBPaper00049531
- sna-2: (RNAi) WBPaper00049531
- pri-2: (RNAi) WBPaper00049531
- his-16: (RNAi) WBPaper00049531
- somi-1: (RNAi) WBPaper00049531
- xrn-2 (5'-3' exoribonuclease 2 homolog): (RNAi) WBPaper00049531
- arp-1: (RNAi) WBPaper00049531
- thoc-2: (RNAi) WBPaper00049531
- dyci-1: (RNAi) WBPaper00049531
- cyc-2.1: (RNAi) WBPaper00049531
- eif-3.F: (RNAi) WBPaper00049531
- tir-1: (RNAi) WBPaper00049531
- dld-1: (RNAi) WBPaper00049531
- wars-1 (Tryptophan--tRNA ligase, cytoplasmic): (RNAi) WBPaper00049531
- akir-1 (Akirin): (RNAi) WBPaper00049531; (RNAi) WBPaper00054913
- pkc-3: (RNAi) WBPaper00049531
- sta-2: (RNAi) WBPaper00049531
- crn-3: (RNAi) WBPaper00049531
- F54D1.6: (RNAi) WBPaper00049531
- skr-1: (RNAi) WBPaper00049531
- let-92: (RNAi) WBPaper00049531
- snr-5: (RNAi) WBPaper00049531
- dcaf-1: (RNAi) WBPaper00049531
- cox-6B: (RNAi) WBPaper00049531
- his-60 (Histone H4): (RNAi) WBPaper00049531
- E01A2.11: (RNAi) WBPaper00049531; (RNAi) WBPaper00054913
- his-46: (RNAi) WBPaper00049531
- nlp-40: (RNAi) WBPaper00049531
- vhp-1: (RNAi) WBPaper00049531
- Y67D8C.22: (RNAi) WBPaper00049531
- spg-7: (RNAi) WBPaper00049531
- his-51: (RNAi) WBPaper00049531
- eif-2Bbeta: (RNAi) WBPaper00049531
- E01A2.9: (RNAi) WBPaper00049531; (RNAi) WBPaper00054913
- sna-3: (RNAi) WBPaper00049531
- mrpl-28: (RNAi) WBPaper00049531
- F33D11.10: (RNAi) WBPaper00049531
- prp-21: (RNAi) WBPaper00049531
- sftd-3: (RNAi) WBPaper00049531
- trm-1: (RNAi) WBPaper00049531
- W04A8.2 (Ovule protein): (RNAi) WBPaper00049531
- mrpl-10: (RNAi) WBPaper00049531
- F27C8.3: (RNAi) WBPaper00049531
- ndub-6: (RNAi) WBPaper00049531
- pmt-1: (RNAi) WBPaper00049531
- dss-1: (RNAi) WBPaper00049531
- pqn-59: (RNAi) WBPaper00049531
- usp-39: (RNAi) WBPaper00049531
- W09H1.4: (RNAi) WBPaper00049531
- F27C1.4: (RNAi) WBPaper00049531
- rps-26 (Small ribosomal subunit protein eS26): (RNAi) WBPaper00049531
- ints-8: (RNAi) WBPaper00049531
- eif-3.E: (RNAi) WBPaper00049531
- mrpl-1: (RNAi) WBPaper00049531
- atad-3: (RNAi) WBPaper00049531
- nuo-5: (RNAi) WBPaper00049531
- C33D9.3: (RNAi) WBPaper00049531
- his-53: (RNAi) WBPaper00049531
- F53F4.25: (RNAi) WBPaper00049531
- ego-2 (BRO1 domain-containing protein): (RNAi) WBPaper00049531
- cic-1: (RNAi) WBPaper00049531
- snr-3: (RNAi) WBPaper00049531
- let-711: (RNAi) WBPaper00049531
- nsy-1: (RNAi) WBPaper00049531
- lin-53 (putative histone-binding protein lin-53): (RNAi) WBPaper00054913
- F23H11.5: (RNAi) WBPaper00049531
- gas-1: (RNAi) WBPaper00049531
- ucr-1: (RNAi) WBPaper00049531
- laat-1: (RNAi) WBPaper00049531
- eif-2Bgamma: (RNAi) WBPaper00049531
- ant-1.1: (RNAi) WBPaper00049531
- ntl-2.1: (RNAi) WBPaper00049531
- K07C5.12 (ncRNA): (RNAi) WBPaper00049531
- anr-11: (RNAi) WBPaper00049531
- his-7: (RNAi) WBPaper00049531
- Y52B11A.10: (RNAi) WBPaper00049531
- R186.8: (RNAi) WBPaper00049531
- his-3: (RNAi) WBPaper00049531
- hecd-1: (RNAi) WBPaper00049531
- nol-56: (RNAi) WBPaper00049531
- his-64: (RNAi) WBPaper00049531
- emg-1: (RNAi) WBPaper00049531
- hsp-110: (RNAi) WBPaper00049531
- tba-4: (RNAi) WBPaper00049531; (RNAi) WBPaper00059214
- tbb-2: (RNAi) WBPaper00059214
- dis-3: (RNAi) WBPaper00049531
- rbmx-2: (RNAi) WBPaper00049531
- ceh-18: (RNAi) WBPaper00049531
- mltn-12: (RNAi) WBPaper00049531
- dnc-1: (RNAi) WBPaper00049531
- let-418: (RNAi) WBPaper00054913
- his-69: (RNAi) WBPaper00049531
- dpy-4: (RNAi) WBPaper00049531
- mog-5: (RNAi) WBPaper00049531
- his-54: (RNAi) WBPaper00049531
- mca-3: (RNAi) WBPaper00049531
- alh-4: (RNAi) WBPaper00049531
- F45G2.8: (RNAi) WBPaper00049531
- ent-4: (RNAi) WBPaper00049531
- his-4: (RNAi) WBPaper00049531
- his-12: (RNAi) WBPaper00049531
- ula-1: (RNAi) WBPaper00049531
- his-39: (RNAi) WBPaper00049531
- Y45F10D.7: (RNAi) WBPaper00049531
- mrps-35: (RNAi) WBPaper00049531
- cpsf-2: (RNAi) WBPaper00049531
- dcar-1: (RNAi) WBPaper00049531; (RNAi) WBPaper00054913
- W06E11.1: (RNAi) WBPaper00049531
- nol-16: (RNAi) WBPaper00049531
- cyl-1: (RNAi) WBPaper00049531
- F27C1.3: (RNAi) WBPaper00049531
- dlst-1: (RNAi) WBPaper00049531
- npp-20: (RNAi) WBPaper00049531
- nduv-2: (RNAi) WBPaper00049531

Phenotype: no induction of antimicrobial peptide expression after infection
Animals exhibit no induction of expression of an antimicrobial peptide after an infection, unlike control animals.
Identifier: WBPhenotype:0002460
Synonyms: Nipi
Parent terms: is a pathogen induced antimicrobial gene expression variant; is a antimicrobial gene expression reduced
